Organism: Homo sapiens
Source: miEAA, miRTarBase mature

microRNAs (15):
- hsa-miR-1-3p
- hsa-miR-1252-3p
- hsa-miR-1827
- hsa-miR-2467-3p
- hsa-miR-3125
- hsa-miR-3678-3p
- hsa-miR-3907
- hsa-miR-3916
- hsa-miR-4663
- hsa-miR-4785
- hsa-miR-5680
- hsa-miR-6847-5p
- hsa-miR-6859-5p
- hsa-miR-7160-5p
- hsa-miR-8077

microRNA set: FABP3
